hsa-miR-577
Homo sapiens, ENCORI (starBase), predicted sites supported by Argonaute CLIP-seq

Targets (1547):
ABCA1, ABHD2, ABI2, ABI3BP, ABL1, ABL2, ABLIM1, AC004593.2, AC015813.2, AC019117.1, AC073508.2, AC098850.3, AC244197.3, ACAP2, ACBD3, ACSL3, ACSL4, ACSL6, ACTR3, ADAM9, ADAR, ADAT2, ADCY9, ADD3, ADGRD1,
ADGRE5, ADGRG1, ADGRL4, ADK, ADNP, ADO, ADSS2, AEBP2, AFDN, AFF1, AFF3, AGFG1, AGGF1, AGL, AGO4, AHCTF1, AHDC1, AHR, AIF1L, AK2, AKAP11, AKAP12, AKAP13, AKT2, AKTIP,
AL135905.2, AL353671.1, AL445524.2, ALDH18A1, ALDH1A3, ALG10B, AMER2, AMMECR1L, AMPD3, ANKMY2, ANKRD10, ANKRD17, ANKRD52, ANO6, ANO7, ANTXR1, ANXA4, AP000356.5, AP1G1, AP3D1, AP3M2, APBB2, APC, APLN, APOO,
AQP4, ARF1, ARF3, ARFGEF2, ARFGEF3, ARHGAP12, ARHGAP29, ARHGAP39, ARHGAP42, ARHGAP5, ARHGEF12, ARID2, ARID4A, ARID5B, ARL1, ARL5A, ARL5B, ARL6IP5, ARL8B, ARMCX2, ARMCX3, ARMCX5-GPRASP2, ARNT, ARNT2, ARPC2,
ARPC5, ARPP19, ASCC3, ASH1L, ASPH, ASXL2, ATAD5, ATF1, ATF2, ATG12, ATG16L1, ATL3, ATM, ATOSA, ATP1B2, ATP2A2, ATP2B1, ATP5F1C, ATP6V1A, ATP6V1C1, ATP6V1G1, ATP8A1, ATP9A, ATPAF1, ATRNL1,
ATRX, AURKB, AZIN1, B3GAT2, B4GALT1, B4GALT6, BAG5, BAMBI, BAZ2A, BCAT1, BCL10, BCL2, BCL2L11, BDNF, BECN1, BEND4, BET1L, BHLHE40, BICRAL, BIRC5, BLCAP, BLTP3A, BMI1, BMP5, BMPR2,
BNIP2, BNIP3, BNIP3L, BPNT2, BRD4, BRI3, BRMS1L, BRWD1, BRWD3, BTAF1, BTBD10, BTG1, BTG2, BZW1, C12orf76, C18orf32, C18orf54, C1orf198, C1orf216, C21orf91, C2orf68, C5orf15, C6orf120, CACUL1, CADM2,
CALCRL, CALD1, CALM2, CALR, CALU, CANX, CAP2, CAPN2, CAPRIN1, CARD8, CARMIL1, CASP2, CASP3, CAV1, CAVIN2, CBL, CBLN4, CBX5, CCDC117, CCDC47, CCDC6, CCDC71L, CCDC82, CCDC88C, CCDC91,
CCL2, CCN2, CCND1, CCND2, CCNE2, CCNG1, CCNT2, CCP110, CCPG1, CCR6, CCSAP, CCT4, CD109, CD2AP, CD44, CD55, CD59, CDC23, CDC27, CDC50A, CDC73, CDCA4, CDK13, CDK14, CDK17,
CDK19, CDK2AP1, CDK2AP2, CDK4, CDK6, CDKN1A, CDKN2B, CECR2, CELF2, CENPQ, CEP15, CEP192, CEP350, CEP97, CERS6, CERT1, CGAS, CGGBP1, CHCHD1, CHD2, CHD9, CHEK1, CHFR, CHGB, CHIC1,
CHL1, CHMP3, CHMP7, CHN2, CHPF2, CHRAC1, CHST3, CHSY1, CIP2A, CLDN1, CLDN11, CLIC4, CLIP1, CLIP4, CMPK1, CMTM6, CNN3, CNNM4, CNOT11, CNOT4, CNOT6, CNOT7, CNOT8, CNST, CNTF,
CNTNAP1, COBLL1, COIL, COL12A1, COL19A1, COL1A1, COL4A6, COL8A1, COMT, COP1, COX10, CPD, CPEB4, CPQ, CPS1, CREB1, CREB3L2, CREBRF, CREBZF, CRIM1, CRYZ, CSDE1, CSNK1A1, CSPG5, CTDSPL2,
CTH, CTNND1, CUL3, CUL4B, CUX1, CXCL12, CXCL5, CXCL6, CYB561, CYBB, CYBRD1, CYLD, CYP1B1, CYP51A1, CYTH1, DAB2, DAB2IP, DAPK1, DCAF12, DCAF17, DCAF7, DCBLD2, DCK, DCP1A, DCP2,
DCTN5, DDIAS, DDX21, DDX3X, DDX5, DEK, DENND11, DENND6A, DEPDC1, DERL1, DICER1, DIDO1, DIP2B, DIPK2A, DIRAS2, DISC1, DIXDC1, DKK1, DLD, DMXL1, DNAJB11, DNAJB14, DNAJB9, DNAJC10, DNAJC14,
DNAJC9, DPYSL2, DR1, DRAM1, DSC2, DSE, DSEL, DST, DTD2, DUSP1, DUSP22, DUSP3, DVL3, DYNLT3, DYRK2, DZIP3, E2F3, E2F5, E2F7, EBPL, ECH1, ECT2, EDA, EEA1, EFCAB14,
EFNB2, EFR3A, EGFR, EGLN1, EIF1AD, EIF1AX, EIF2AK1, EIF2AK2, EIF2S1, EIF2S3, EIF3J, EIF3M, EIF5, ELAPOR2, ELAVL1, ELAVL2, ELF3, ELF4, ELK1, ELL2, ELOA, ELOVL4, ELOVL7, EML4, EMP1,
EN2, ENDOV, ENPP4, ENTPD7, EPC1, EPDR1, EPHA3, EPS15, EPS8, EPSTI1, ERAP1, ERBB3, ERLIN2, ERMP1, ERO1A, ERP44, ETNK1, ETS2, EVI5, EWSR1, EXD2, EXOC6B, EXOC8, EXTL2, EXTL3,
F2R, FABP5, FADS1, FAM107B, FAM120A, FAM120AOS, FAM135A, FAM169A, FAM171B, FAM174A, FAM199X, FAM204A, FAM217B, FAM3C, FAM76B, FBXL2, FBXL3, FBXO21, FBXO30, FBXO33, FBXO45, FBXW11, FBXW2, FCF1, FEM1B,
FEM1C, FGD6, FGF13, FGFR1, FGR, FIGNL2, FKBP14, FKBP1A, FKBP1C, FKTN, FLOT2, FLT1, FMNL2, FNIP2, FOS, FOXJ3, FOXK1, FOXN2, FOXP1, FOXP2, FPGT, FRK, FRS2, FSD1L, FUBP3,
FURIN, FXR2, FYCO1, FYTTD1, FZD1, FZD3, G0S2, G3BP1, G3BP2, GABARAPL1, GABRB3, GALNT1, GALNT4, GALNT7, GAN, GAPVD1, GAREM1, GARS1, GASK1B, GATA6, GATC, GATD1, GCC1, GCLM, GDE1,
GDI1, GET1, GET4, GFPT1, GFRA1, GGA3, GGNBP2, GIT2, GLCE, GLO1, GLUD1, GMCL1, GMFB, GNAI1, GNG12, GNPTAB, GOLGA3, GOLGA4, GOLGA5, GOLM2, GOLPH3, GOLT1B, GOPC, GORAB, GPAM,
GPC4, GPM6B, GPN3, GPR137C, GPR180, GPRASP3, GRIN2A, GSE1, GSPT1, GTF3C4, GTPBP10, GTPBP2, GXYLT1, H2AZ1, H2AZ2, H6PD, HACD2, HACD3, HACE1, HADHB, HAT1, HDAC2, HELZ, HEXA, HEXB,
HHIP, HIC2, HIPK1, HIPK3, HIVEP2, HMGB1, HMGCR, HMGCS1, HMGN5, HNRNPA1, HNRNPA2B1, HNRNPF, HNRNPH2, HNRNPK, HNRNPL, HNRNPLL, HNRNPR, HNRNPU, HOXA3, HOXB7, HOXD13, HP1BP3, HPRT1, HPS5, HPSE,
HS3ST3B1, HSD17B11, HSDL1, HSPA12A, HSPA13, HSPB1, HTD2, HYCC1, IBA57, IDH1, IDI1, IDS, IER3IP1, IER5, IFIT2, IFNE, IFRD1, IGF1R, IGF2BP1, IGF2BP2, IGFBP5, IKZF2, IL10, IL1RAP, IL6R,
IL6ST, INHBE, INO80D, INSIG1, IPO11, IPO7, IPO9, IQGAP1, IREB2, IRF2, IRS2, ITCH, ITGA1, ITGA2, ITGA4, ITGA6, ITGAV, ITGB8, ITM2B, JADE1, JADE3, JAG2, JCAD, JKAMP, KAT6A,
KBTBD2, KBTBD6, KCNG3, KCNJ16, KCNK1, KCTD12, KCTD15, KDELR2, KDM5B, KIDINS220, KIF20B, KIF21A, KIF4A, KIF5C, KIT, KITLG, KLF11, KLF3, KLF6, KLF9, KLHL13, KLHL15, KLHL2, KLHL24, KLHL4,
KMT2C, KMT2D, KMT5B, KPNA1, KPNA4, KPNA6, KRABD5, KRAS, KREMEN2, KSR2, L3MBTL3, LAMC1, LAMP2, LAMTOR3, LANCL1, LARP1, LARP6, LARS2, LATS1, LBH, LCOR, LDHA, LEMD3, LEPROT, LGR4,
LHFPL6, LIFR, LIG4, LIN28B, LITAF, LMBRD2, LMNB2, LMO3, LMO7, LMTK1, LOX, LPCAT3, LPGAT1, LPIN1, LPIN2, LPP, LRATD2, LRP12, LRP6, LRRC14, LRRC58, LRRC8B, LRRC8C, LRRFIP2, LUM,
LYVE1, MACF1, MACROD2, MAD2L1BP, MAFK, MAL2, MAP1B, MAP2K1, MAP3K2, MAP3K7, MAP4K3, MAP7, MAPK6, MAPK8, MAPK9, MARCKS, MASTL, MATN3, MATR3, MAVS, MBNL2, MBNL3, MBOAT2, MCL1, MEAK7,
MECP2, MED13, MED13L, MED15, MED29, MEF2A, MEF2C, MET, MFAP3, MFAP5, MFGE8, MFHAS1, MGA, MGAT1, MGAT4A, MIB1, MICU3, MIEF1, MIER1, MIS12, MKLN1, MKRN2, MLEC, MLLT11, MMACHC,
MMGT1, MMRN1, MMS22L, MOB1B, MOBP, MON2, MORC3, MORF4L1, MOSMO, MPEG1, MRPL19, MRPL20, MRPL3, MRPL33, MRPS10, MSL1, MSL3, MTAP, MTF1, MTFR1, MTHFD2, MTHFR, MTMR2, MTMR6, MTPN,
MTUS1, MYADM, MYO1B, MYO5C, MYO6, NAA15, NAA50, NABP1, NAMPT, NAP1L3, NARS1, NAV2, NBR1, NCBP1, NCEH1, NCLN, NCOA1, NCOA3, NDFIP2, NDUFAF3, NDUFAF7, NDUFS1, NEBL, NECAB1, NECAP1,
NECAP2, NECTIN2, NEIL2, NEMP1, NF1, NFAT5, NFE2L1, NFIB, NIP7, NIPAL2, NIPSNAP1, NLGN4Y, NOL10, NOTCH1, NOTCH2, NPAT, NPNT, NR2C2, NR6A1, NRAS, NRN1, NRP2, NRXN1, NRXN3, NSD1,
NSD2, NSUN3, NTN4, NTRK3, NUCKS1, NUCLEOLIN, NUDT21, NUDT3, NUFIP2, NUP153, NUP160, NUP58, NUS1, NXPE3, OCIAD1, ODC1, ODF2L, OGDH, OGT, OMA1, ONECUT2, OSBPL8, OSBPL9, OSR2, OSTM1,
OTUD3, OTULINL, PABPC4L, PAG1, PALLD, PALS1, PANK3, PAPSS2, PARD6B, PARP1, PATL1, PAWR, PBRM1, PBXIP1, PCDHA1, PCDHA10, PCDHA11, PCDHA12, PCDHA13, PCDHA2, PCDHA3, PCDHA4, PCDHA5, PCDHA6, PCDHA7,
PCDHA8, PCDHA9, PCDHAC1, PCDHAC2, PCGF2, PCGF5, PCMTD1, PCMTD2, PCSK6, PDCD10, PDCD1LG2, PDCD4, PDE10A, PDE3A, PDE4D, PDGFC, PDIA3, PDIK1L, PDPR, PDS5B, PEAK1, PEG10, PELI1, PERP, PFN2,
PGAP1, PGK1, PGPEP1, PGRMC1, PHACTR2, PHAX, PHC3, PHF20L1, PHF6, PHLPP2, PI15, PIAS2, PIBF1, PICALM, PIK3C2A, PIM1, PIP4K2A, PJA1, PJA2, PKD2, PLAG1, PLAGL2, PLCB1, PLCXD3, PLEK,
PLEKHA1, PLEKHH1, PLIN2, PLN, PLOD2, PLP1, PLS1, PLS3, PLSCR1, PLXNA2, PLXND1, PM20D2, PMAIP1, PNISR, PNO1, PNP, PNRC2, POC1B-GALNT4, PODXL, POGK, POLH, POLI, POLR2M, POU2F1, POU3F2,
PPM1B, PPM1F, PPM1H, PPP1CB, PPP1R12A, PPP1R3B, PPP1R9A, PPP2R1B, PPP3CA, PPP6C, PPTC7, PRDM13, PRDM2, PRDM4, PREP, PREPL, PRICKLE2, PRKAA2, PRKACB, PRKAR1A, PRKCA, PRKCD, PRKCI, PRMT3, PRPF38B,
PRPS1, PRRC1, PRRC2C, PRRX1, PRTG, PSAT1, PSMD5, PSME4, PTAR1, PTGFRN, PTGR3, PTN, PTP4A1, PTPN1, PTPN22, PTPN3, PTPRE, PUM2, PURB, PXMP4, PYROXD1, QKI, RAB10, RAB11A, RAB11FIP1,
RAB11FIP2, RAB11FIP4, RAB14, RAB21, RAB23, RAB25, RAB33B, RAB3C, RAB3D, RAB3GAP2, RAB3IP, RAB5A, RAB6A, RAB6B, RAB7A, RAB8B, RABEP1, RAD21, RAD51AP1, RAD9A, RAF1, RAI14, RALA, RALGPS2, RAN,
RANBP10, RANBP6, RAPGEF2, RAPGEF6, RARS1, RASGRP3, RBAK, RBBP5, RBM12B, RBM26, RBM39, RBM47, RBM48, RBMS1, RBP4, RBSN, RC3H1, RC3H2, RCBTB1, RCN2, RCOR1, RCOR3, RDH10, RDH14, RDX,
REEP1, REEP3, REEP5, RELL1, REPIN1, REST, RETREG1, REV3L, RFX7, RGL1, RGS19, RGS5, RHOA, RHOT1, RIF1, RIGI, RIMKLB, RIMOC1, RIT1, RLIM, RMND5A, RNF111, RNF125, RNF146, RNF149,
RNF2, RNF213, RNF217, RNMT, RNPS1, RO60, RORA, RP2, RPL13A, RPL15, RPL17-C18orf32, RPL28, RPP14, RPRD2, RPS10-NUDT3, RPS6KA3, RRAS2, RRP15, RRP1B, RSBN1, RTL6, RUBCN, RUNX1, RYBP, RYK,
RYR2, S1PR1, SACM1L, SACS, SAMD4A, SAP130, SAR1B, SASH1, SBDS, SBNO1, SCAMP1, SCD5, SCG2, SCML1, SCOC, SCRN1, SDC2, SDE2, SEC23A, SEC24A, SEC24C, SEC63, SECISBP2L, SEL1L, SELENOI,
SELENON, SELENOP, SEMA7A, SENP5, SEPHS1, SEPTIN11, SEPTIN2, SEPTIN9, SERBP1, SERINC3, SERPINB9, SERTAD3, SERTAD4, SESN2, SET, SETD5, SETD7, SF1, SF3B3, SFT2D2, SFXN5, SGCB, SGMS1, SGPL1, SGPP1,
SGTA, SGTB, SH3BGRL, SH3GL1, SH3GLB1, SHCBP1, SHE, SHMT2, SHOC2, SIAH2, SIK1, SIKE1, SIMC1, SKA2, SKAP2, SKP2, SLC11A2, SLC18B1, SLC1A2, SLC25A24, SLC25A3, SLC25A36, SLC25A40, SLC26A2, SLC2A14,
SLC30A4, SLC30A6, SLC30A7, SLC31A2, SLC35A5, SLC38A1, SLC39A14, SLC40A1, SLC45A3, SLC48A1, SLC4A7, SLC5A3, SLC5A6, SLC6A1, SLC7A1, SLC7A11, SLC7A2, SLC8A1, SLC9A6, SLF2, SLIT2, SMAD4, SMAD5, SMARCAD1, SMARCC1,
SMARCE1, SMCR8, SMIM13, SMU1, SMURF1, SMURF2, SNAPC3, SNPH, SNRK, SNRPB, SNRPB2, SNRPD3, SNRPN, SNTB2, SNU13, SNX16, SNX18, SNX27, SNX5, SOAT1, SOCS4, SOCS5, SON, SORBS1, SORBS2,
SOWAHA, SOWAHC, SOX11, SOX6, SOX7, SP3, SPAG9, SPCS3, SPHKAP, SPOCK1, SPOPL, SPP1, SPRING1, SPRTN, SPTBN1, SPTY2D1, SRBD1, SRD5A1, SRGN, SRP14, SRP54, SRPRB, SRSF1, SRSF7, SS18,
SSR3, SSX2IP, ST13, STAG2, STARD4, STAT3, STC2, STK38, STK38L, STK4, STRAP, STX12, STX6, STXBP5, SULF1, SUMO3, SUN1, SUN2, SUPT16H, SUPT7L, SVIP, SWAP70, SYBU, SYNGR2, SYNPO2,
SYNRG, SYT4, SYTL4, TACC1, TAF10, TAFA2, TAGAP, TANC1, TAOK1, TAOK2, TAOK3, TAPT1, TASOR, TBC1D20, TBCA, TBK1, TBL1XR1, TCEAL9, TCF4, TDG, TDP2, TEAD1, TEAD2, TENT5A, TET3,
TFAP2A, TFE3, TFPI2, TFRC, TGFBR1, TGFBR2, TGFBR3, THAP10, THAP9, THBD, THBS2, THSD4, THUMPD1, THY1, TIAL1, TICAM2, TIGAR, TIMP3, TJP1, TLCD4, TLE4, TLE5, TM9SF3, TMBIM6, TMED10,
TMED4, TMED7, TMED7-TICAM2, TMED8, TMEM123, TMEM126B, TMEM165, TMEM167A, TMEM170A, TMEM181, TMEM209, TMEM248, TMEM33, TMEM41A, TMEM41B, TMEM50A, TMEM9B, TMF1, TMOD2, TMPO, TMTC1, TMTC4, TNFAIP8, TNFRSF10B, TNFRSF11B,
TNKS2, TNPO1, TNRC6A, TNRC6B, TNS1, TNS3, TOB2, TOMM20, TOP2A, TOPBP1, TOR1AIP1, TOR4A, TP53INP1, TPD52, TPD52L2, TPM4, TPP1, TRAK2, TRAM1, TRAPPC10, TRAPPC13, TRAPPC6B, TRIM11, TRIM2, TRIM22,
TRIM25, TRIM71, TRMT11, TRPC1, TRUB1, TSC1, TSC22D1, TSNAX, TSPAN12, TSPAN9, TSPYL1, TSPYL4, TTC33, TTLL7, TTN, TTPAL, TXLNG, TYW1, UBA2, UBE2C, UBE2D3, UBE2E3, UBE2G1, UBE2J2, UBE2K,
UBE2T, UBE2V2, UBE2Z, UBE3C, UBE4A, UBL3, UBLCP1, UBN1, UBP1, UBQLN1, UBR4, UBTD2, UBTF, UBXN2A, UMAD1, UNC119B, UNG, URI1, USF3, USP1, USP10, USP14, USP25, USP31, USP37,
USP46, USP54, USP6NL, USP7, USP8, USP9X, UTP25, VAMP3, VANGL1, VAPA, VBP1, VCPIP1, VDAC1, VDAC2, VEGFA, VGLL3, VGLL4, VMP1, VPS26A, VPS35, VPS36, VPS39, WAC, WASF3, WASL,
WBP1L, WDFY3, WDR36, WDR6, WEE1, WIPF2, WNK1, WNT5A, WRNIP1, WSB1, WSB2, XBP1, XIAP, XPO1, XPO4, XPO7, XRN1, YAP1, YBX1, YME1L1, YOD1, YRDC, YTHDF1, YTHDF3, YWHAB,
YWHAG, YWHAZ, ZBED4, ZBTB11, ZBTB18, ZBTB33, ZBTB34, ZBTB38, ZBTB4, ZBTB41, ZBTB7A, ZBTB7B, ZC3H12C, ZC3H15, ZC3HAV1, ZCCHC10, ZCCHC2, ZCCHC24, ZCCHC3, ZDHHC14, ZDHHC5, ZEB1, ZFAND5, ZFHX3, ZFHX4,
ZFP14, ZFP30, ZFP91, ZFYVE16, ZFYVE21, ZIC5, ZMAT3, ZMIZ1, ZMPSTE24, ZMYND11, ZNF106, ZNF107, ZNF148, ZNF200, ZNF207, ZNF223, ZNF264, ZNF280C, ZNF280D, ZNF292, ZNF304, ZNF326, ZNF35, ZNF365, ZNF451,
ZNF460, ZNF501, ZNF512, ZNF518B, ZNF543, ZNF592, ZNF598, ZNF624, ZNF664, ZNF711, ZNF738, ZNF776, ZNF791, ZNF792, ZNF805, ZNF84, ZNFX1, ZNHIT1, ZNRF3, ZRANB2, ZSWIM3, ZYG11B
